Organism: Xenopus laevis
Source: Xenbase phenotype annotations

Genes whose perturbation gives this phenotype (2):
- htra1.L (htra serine peptidase 1 L homeolog): mRNA injection PMID:38634469
- htra1.S (htra serine peptidase 1 S homeolog): mRNA injection PMID:38634469

Phenotype: abnormal ceratobranchial I morphology
Any unspecified morphological anomaly of the ceratobranchial I, such as, for example, abnormal shape or colour.
Identifier: XPO:0103085
Synonyms: abnormal morphology of ceratobranchial I
